# peptidoglycan immune receptor activity

Organism: Sus scrofa
Source: Gene Ontology annotations
Aspect: molecular function
Evidence codes: IBA biological aspect of ancestor; IEA electronic annotation; ISS sequence or structural similarity

Combining with a peptidoglycan and transmitting the signal to initiate an innate immune response.

Genes annotated directly (3):
- PGLYRP1 (peptidoglycan recognition protein 1): enables, IBA; IEA
- PGLYRP2 (peptidoglycan recognition protein 2): enables, IBA; IEA; ISS
- PGLYRP3 (peptidoglycan recognition protein 3): enables, IBA

Identifier: GO:0016019
Parent terms: is a pattern recognition receptor activity
